Organism: Rattus norvegicus
Source: Rat Genome Database disease ontology annotations
Evidence codes: ISO sequence orthology

Genes annotated directly (1):
- Kng1 (kininogen 1): ISO from ClinVar; ISO from OMIM

Disease: hereditary angioedema 6
A hereditary angioedema that is characterized by  onset of episodic subcutaneous and submucosal swelling in adulthood and that has material basis in heterozygous mutation in the KNG1 gene on chromosome 3q27.3.
Identifier: DOID:0061392
Synonyms: HAE6
Parent terms: is a hereditary angioedema
